Set: NUFIP2
Species: Homo sapiens
Database: Enrichr library BioPlex 2017
Set type: proteins that physically interact with the named protein or belong to its complex
Resource: http://bioplex.hms.harvard.edu/

Genes (10):
- ATXN2 (ataxin 2)
- VWCE (von Willebrand factor C and EGF domains)
- G3BP2 (G3BP stress granule assembly factor 2)
- TRIM11 (tripartite motif containing 11)
- ATXN2L (ataxin 2 like)
- DDX6 (DEAD-box helicase 6)
- THSD4 (thrombospondin type 1 domain containing 4)
- G3BP1 (G3BP stress granule assembly factor 1)
- LSM12 (LSM12 homolog)
- RELA (RELA proto-oncogene, NF-kB subunit)
